HINOKININ
Homo sapiens, Probes & Drugs

Targets (5):
- CYP2D6 (cytochrome P450 family 2 subfamily D member 6 (gene/pseudogene)): biochemical pActivity 4.58
- CYP3A4 (cytochrome P450 family 3 subfamily A member 4): biochemical pActivity 5.76
- SLC6A3 (solute carrier family 6 member 3): cellular pActivity 5.08
- SLC6A1 (solute carrier family 6 member 1): cellular pActivity 4.69
- SLC6A2 (solute carrier family 6 member 2): cellular pActivity 5.06
